Organism: Homo sapiens
Source: Harmonizome dataset Pathway Commons Protein-Protein Interactions
Set type: interacting protein
Association: protein-protein associations from low-throughput or high-throughput protein-protein interaction data
Measurement: association by data aggregation

Genes (17):
ATR, BLM, BRCA2, FANCD2, FANCI, HELQ, NKIRAS1, NRF1, PALB2, RAD51, RAD51B, RAD51C, RAD51D, RPA1, UBC, WFDC1, XRCC3

Set: XRCC2
X-ray repair complementing defective repair in Chinese hamster cells 2. This gene encodes a member of the RecA/Rad51-related protein family that participates in homologous recombination to maintain chromosome stability and repair DNA damage. This gene is involved in the repair of DNA double-strand breaks by homologous recombination and it functionally complements Chinese hamster irs1, a repair-deficient mutant that exhibits hypersensitivity to a number of different DNA-damaging agents. [provided by RefSeq, Jul 2008] (NCBI Entrez Gene Database, 7516)
Link: http://www.ncbi.nlm.nih.gov/gene/7516
